Gene list: pyloric stomach
Species: Homo sapiens
Database: Harmonizome dataset TISSUES Text-mining Tissue Protein Expression Evidence Scores
Description: The pyloric ceca (or digestive glands) and the cardiac stomach produce digestive enzymes in starfishes. (BRENDA Tissue and Enzyme Source Ontology, BTO_0002121)
Set type: tissue
Association: protein-tissue associations from automated text-mining of biomedical literature
Measurement: association by text-mining

Genes (27):
- INTS8 (integrator complex subunit 8)
- BEX2 (brain expressed X-linked 2)
- CDX4 (caudal type homeobox 4)
- CLDN18 (claudin 18)
- MLN (motilin)
- HDC (histidine decarboxylase)
- CDX1 (caudal type homeobox 1)
- GAST (gastrin)
- CCK (cholecystokinin)
- PRSS1 (serine protease 1)
- NTS (neurotensin)
- PRSS3 (serine protease 3)
- PPY (pancreatic polypeptide)
- TGM2 (transglutaminase 2)
- GRP (gastrin releasing peptide)
- CLDN5 (claudin 5)
- CCKAR (cholecystokinin A receptor)
- CCKBR (cholecystokinin B receptor)
- VIP (vasoactive intestinal peptide)
- GIP (gastric inhibitory polypeptide)
- CLDN1 (claudin 1)
- SST (somatostatin)
- CLDN7 (claudin 7)
- CDX2 (caudal type homeobox 2)
- HCRT (hypocretin neuropeptide precursor)
- DBH (dopamine beta-hydroxylase)
- TAC1 (tachykinin precursor 1)
